# DESOXYCORTICOSTERONE

Organism: Homo sapiens
Source: DGIdb

Targets (4):
- AR (androgen receptor): DTC
- CYP2C19 (cytochrome P450 family 2 subfamily C member 19): PharmGKB
- NR3C1 (nuclear receptor subfamily 3 group C member 1): agonist; GuideToPharmacology
- NR3C2 (nuclear receptor subfamily 3 group C member 2): agonist; GuideToPharmacology
